Organism: Rattus norvegicus
Source: Rat Genome Database, Mammalian Phenotype annotations

Genes whose perturbation gives this phenotype (2):
- Wfs1 (wolframin ER transmembrane glycoprotein): PMID:28860598
- Tbc1d1 (TBC1 domain family member 1): PMID:28177704

Phenotype: decreased pancreatic beta cell mass
reduced total physical bulk or volume of a pancreatic beta cell compared to the normal state
Identifier: MP:0009114
Synonyms: reduced pancreatic beta cell mass
Parent terms: is a abnormal pancreatic beta cell mass
